renal artery disease
Danio rerio, Alliance of Genome Resources disease annotations

Pathological processes in any of the renal blood vessels

Identifier: DOID:2388
Synonyms: renal vascular disease; renal vascular diseases; renal vascular disorder; vascular disorder of kidney
Parent terms: is a artery disease; is a peripheral vascular disease; is a kidney disease
Child terms with annotated genes: renal artery obstruction (2)
Evidence codes: IEA electronic annotation

Associated genes (2):
- edn1 (endothelin 1): marker via orthology, IEA based on Edn1 (Rno)
- mthfr (methylenetetrahydrofolate reductase (NAD(P)H)): implicated via orthology, IEA based on MTHFR (Hsa)

Further genes annotated to more specific terms (2):
- cd40 (CD40 molecule, TNF receptor superfamily member 5)
- sod1 (superoxide dismutase 1, soluble)
